Curated Gene Ontology annotations of one organism
Evidence codes: ISS sequence or structural similarity

mitochondrial inner membrane (cellular component, GO:0005743)
- MT-CYB (Cytochrome b): located in, ISS

Organism: Cratogeomys goldmani goldmani
